GO term: post-translational protein targeting to endoplasmic reticulum membrane
Species: Xenopus laevis
Database: Gene Ontology annotations
Description: The targeting of proteins to a membrane that occurs after their translation. Some secretory proteins exhibit posttranslational transport into the endoplasmic reticulum (ER) lumen: they are synthesized in their entirety on free cytosolic ribosomes and then released into the cytosol, where they are bound by chaperones which keep them in an unfolded state, and subsequently are translocated across the ER membrane.
Identifier: GO:0006620
Synonyms: posttranslational endoplasmic reticulum membrane targeting; posttranslational endoplasmic reticulum protein-membrane targeting; posttranslational protein endoplasmic reticulum membrane targeting; posttranslational protein targeting to endoplasmic reticulum membrane; posttranslational protein targeting to ER membrane; SRP-independent endoplasmic reticulum protein-membrane targeting
Parent terms: is a protein targeting to membrane; is a protein targeting to ER
Aspect: biological process
Evidence codes: IEA electronic annotation

Genes annotated directly (3):
- sec63.S (SEC63 homolog, protein translocation regulator S homeolog): acts upstream of or within, IEA
- sec63.L (SEC63 homolog, protein translocation regulator L homeolog): acts upstream of or within, IEA
- ubl4a.S (ubiquitin like 4A S homeolog): acts upstream of or within, IEA
